Oxotremorine
Homo sapiens, DSigDB

Evidence: PubChem bioassay activity

Targets (8):
- CYP2C9 (cytochrome P450 family 2 subfamily C member 9): Potency 1.9953 uM
- CHRM4 (cholinergic receptor muscarinic 4)
- CHRM5 (cholinergic receptor muscarinic 5)
- MCOLN3 (mucolipin TRP cation channel 3)
- CYP2C19 (cytochrome P450 family 2 subfamily C member 19): Potency 0.1585 uM
- MRGPRX1 (MAS related GPR family member X1)
- CYP2D6 (cytochrome P450 family 2 subfamily D member 6 (gene/pseudogene)): Potency 7.9433 uM
- CHRM1 (cholinergic receptor muscarinic 1)
